# 100positive

Organism: Homo sapiens
Source: Enrichr library Enrichr Users Contributed Lists 2020
Set type: gene lists contributed by users
Resource: https://maayanlab.cloud/Enrichr

Genes (98):
ADAM19, AHNAK2, AKAP12, ANXA2, ANXA2P2, BTG1, CAMK2N1, CCL2, CD44, CD59, CD82, CD9, CDC42EP3, CDH13, CDKN1A, CHPF, COL4A1, COL6A1, COL6A3, CRYAB, CYB5R3, CYP1B1, DCBLD2, DNER, EHD2,
EMP1, ENC1, ERRFI1, FAM114A1, FN1, FNDC3B, GNAS, GNG11, HBEGF, HMGA1, HTRA1, IER3, IGFBP3, IGFBP5, IL6ST, ISG20, ITPRIPL2, JAG1, LOX, LOXL2, LRRC17, MGP, MIR22HG, MMP10, MMP2,
MYH9, NAV1, NEFL, NID2, NT5E, OPTN, P4HA2, PDE4B, PHLDA1, PLAT, PLAU, PLEC, PLIN3, PMP22, PNRC1, PRNP, PRSS23, PTX3, QSOX1, RAB31, RAI14, RASSF8, S100A10, S100A13, S100A16,
S100A4, SAT1, SEC14L2, SERF2, SERPINE1, SERPINE2, SH3BGRL3, SLC12A8, SMAD3, SOX9, SPOCK1, SRPX, STC1, SYNJ2, TDO2, TFAP2C, TFPI2, TIMP1, TM4SF1, TMSB10, TSC22D1, VIM, ZFP36L1
